Organism: Homo sapiens
Source: DSigDB
Evidence: kinase inhibitor profiling, Roche panel

Targets (1):
- DYRK1A (dual specificity tyrosine phosphorylation regulated kinase 1A): Ki 10.0 nM

Compound: 2-[2-(2-fluorophenyl)pyridin-4-yl]-1,5,6,7-tetrahydro-4H-pyrrolo[3,2-c]pyridin-4-one
